Pathway: arachidonic acid metabolic pathway
Species: Rattus norvegicus
Database: Rat Genome Database Pathway Ontology annotations
Description: Those metabolic reactions involved in the synthesis, utilization and/or conversion of arachidonic acid - a polyunsaturated, omega-6 fatty acid. It is a precursor in the production of eicosanoids and can also be converted to other metabolites, collectively known as the arachidonic acid cascade.
Identifier: PW:0000460
Parent terms: is a fatty acid metabolic pathway
Child terms with annotated genes: cyclooxygenase mediated pathway of arachidonic acid metabolism (16); lipoxygenase mediated pathway of arachidonic acid metabolism (9); cytochrome P450 monooxygenase mediated pathway of arachidonic acid metabolism (5)
Evidence codes: IEA electronic annotation; IMP mutant phenotype; ISO sequence orthology

Genes annotated directly (4):
- Prxl2b (peroxiredoxin like 2B): ISO from SMPDB
- Cyp2c79 (cytochrome P450, family 2, subfamily c, polypeptide 79): ISO from SMPDB
- Cyp4a8 (cytochrome P450, family 4, subfamily a, polypeptide 8): IMP PMID:15618658; IEA from KEGG
- Akr1c3 (aldo-keto reductase family 1, member C3): ISO from SMPDB

Genes annotated directly: IEA from KEGG (49):
Alox12e, Cbr3, Cyp2b1, Cyp2b12, Cyp2b2, Cyp2b21, Cyp2c11, Cyp2c12, Cyp2c13, Cyp2c22, Cyp2c23, Cyp2c7, Cyp2j16, Cyp2j3, Cyp4a1, Cyp4a2, Cyp4a3, Cyp4f1, Cyp4f17, Cyp4f4, Cyp4f40, Cyp4f5, Cyp4f6, Ggt5, Ggt6,
Ggt7, Gpx2, Gpx3, Gpx5, Gpx6, Gpx7, Gpx8, Hpgds, Pla2g10, Pla2g12a, Pla2g12b, Pla2g1b, Pla2g2a, Pla2g2c, Pla2g2d, Pla2g2f, Pla2g3, Pla2g4a, Pla2g4e, Pla2g4f, Pla2g5, Pla2g6, Plb1, Ptges2

Genes annotated directly: IEA from KEGG; ISO from SMPDB (23):
Alox12, Alox12b, Alox15, Alox15b, Alox5, Cbr1, Cyp2b3, Cyp2e1, Cyp2j4, Cyp2u1, Cyp4f18, Ephx2, Ggt1, Gpx1, Lta4h, Ltc4s, Pla2g4b, Ptgds, Ptges, Ptgis, Ptgs1, Ptgs2, Tbxas1

Further genes annotated to more specific terms (7):
Akr1a1, Akr1b1, Alox5ap, Anxa1, Mknk1, Ptges3, Vim
